# P-type monovalent copper transporter activity

Organism: Dictyostelium discoideum
Source: Gene Ontology annotations
Aspect: molecular function
Evidence codes: IBA biological aspect of ancestor; IEA electronic annotation

Enables the transfer of a solute or solutes from one side of a membrane to the other according to the reaction: ATP + H2O + Cu+(in) = ADP + phosphate + Cu+(out).

Genes annotated directly (4):
- DDB_G0273675 (P-type ATPase): enables, IEA; IBA
- DDB_G0273235 (P-type ATPase): enables, IEA; IBA
- DDB_G0269590 (P-type ATPase): enables, IBA
- atp7a (P-type ATPase): enables, IBA

Identifier: GO:0140581
Parent terms: is a copper ion transmembrane transporter activity; is a P-type ion transporter activity; is a ATPase-coupled monoatomic cation transmembrane transporter activity
